Gene list: PMC6451636-NIHMS79910-supplement-Supplementary Table 1.xlsx-MAF 1 Not In Control exomes-Gene MAF
Species: Homo sapiens
Database: Enrichr library Rummagene transcription factors
Study: PMC6451636
Set type: gene sets mined from supplementary tables of open-access papers
Resource: https://rummagene.com/

Genes (35):
SLC7A4, PLXNB2, TMEM191C, HIRA, CYB5R3, TTLL1, PKDREJ, NEFH, SLC5A4, GNB1L, CABIN1, PRR14L, CELSR1, ARHGAP8, TFIP11, MIOX, CSF2RB, CYP2D6, ELFN2, VPREB3, CHEK2, KLHL22, PATZ1, CHCHD10, RANGAP1,
TST, CYP2D7, MOV10L1, BPIFC, NCAPH2, TMEM191B, TTLL12, SELENOO, TTC38, TOP3B
